# ZBTB8A (zinc finger and BTB domain containing 8A)

Organism: Homo sapiens
Source: ChEA3, ARCHS4 co-expression library
Content: the 300 genes whose expression follows the factor's most closely across public RNA-seq samples

Co-expressed genes (300):
SLC35E3, CA5A, ZBTB8B, FAM221A, ZNF556, ZNF793, RPS6KA5, TSLIG3C, ZNF506, GEMIN6, ZNF554, HERC2P8, HERC2P5, TRIM72, ZNF26, NMNAT1, TLCD2, NPFFR1, MPV17L, ZNF445, AP4S1, ZNF891, LRRC57, SLC9A4, TMEM192,
HCAR1, ZNF70, KPNA5, CNKSR3, ZNF713, TRIM73, GTF2IRD2, PGBD4, METTL21A, TCF23, ORC4, PEX26, MCF2L2, PCDHB1, RBM22P2, OPA3, ZNF850, ORC6, TCEANC2, HNRNPA1P54, ZNF8, OPHN1, MORN3, CCDC122, PCDHGA6,
AP1M1, RILPL1, C5AR2, TBC1D8B, NDUFV3, ZNF431, TMEM266, ACBD7, SLC25A16, PKD1L2, EBPL, KIR3DX1, SPIRE2, CYSLTR1, ZNF383, CNR2, RASGRP3, ZNF665, ZNF774, PSPN, USP8, AGO3, MGAT4C, ADAMTS4, WTIP,
GABPB2, BCAS4, METTL2B, SPC25, OR7D2, ZNF716, PDZD7, XPNPEP3, XKR9, ZNF674, SHOX, YIPF4, PCDHA4, CCNB3P1, SH2D3A, ZNF382, ZNF785, ATP1A4, MOGAT3, NSRP1, BTBD7P1, SCAND2P, ZNF320, PDE4C, SCLY,
FAM177A1, P2RX5-TAX1BP3, MRPS17P1, L2HGDH, ADAMTSL3, C2CD3, OR7E94P, OLA1P3, MPLKIP, ZBTB25, USHBP1, RNFT2, DAND5, NEK5, ABCC9, TMEM212, CATSPERG, ZDHHC24, GDPGP1, SHISA9, RPAIN, CEP43, FAM227A, WDPCP, IZUMO2,
SLC27A5, SPRYD4, TSPAN10, EFCAB11, DAPK2, ZKSCAN3, ALG14, AFMID, MARVELD3, NUGGC, SPINK9, IFT22, TERB1, RPP14, PCSK7, LYRM4, HINFP, DMAC2L, GNRHR2, CLN3, TRIM41, KIF6, PDCD6IPP2, MTO1, KCNG4,
DNAL1, ZNF829, IHO1, DISP2, SLC25A45, ASB3, ZNF835, OLA1P2, HELB, LRRC36, ZNF844, MAPKAPK5, PDE11A, ORAI2, KCTD19, MTFMT, STPG1, IRGQ, MANSC1, PRR19, SLC26A8, PPP5D1P, SLC36A2, ZC3H8, SENP7,
PXMP4, SLC35A3, CHRNA7, RPLP0P2, ASPA, ZNF726, RDH13, CACNA1A, TOGARAM2, CFAP74, FBXO48, UBXN2A, SPACA6, IDO2, FBXL18, ZNF587, LRRD1, XKR4, LINC02210, ADGRD2, TSLIG1, FRMPD1, ZNF490, LRCH3, SLC28A2,
PLEKHD1, ZNF557, ZNF843, TMEM213, RPS6P20, ARMC10, ELOCP33, TMEM68, TMEM105, RHBG, CFAP54, ZNF283, MYLK3, ZNF766, ODF2L, CDKL5, ZNF791, COL28A1, CEACAM22P, GK5, BNIP3P28, ACOT11, TFAP4, KLHL33, TSSC2,
MTND4P30, SLITRK5, LYPD5, FUT2, CACNA1D, DRAXIN, ZBTB3, FAM228B, SLC60A2, SLC52A1, ISY1-RAB43, FAM110D, CRPPA, OPRD1, CFAP92, EFCAB12, ZNF273, GOSR1, NAALADL2, LRTOMT, NOL9, MAS1, POLR2J3, PAAF1, LRRC74B,
U2AF2, ZNF99, CHST6, RPAP2, FBXL20, SUZ12P1, SLC14A2, ARPIN, ZSWIM1, MED15P9, CYP27C1, PLA2G4C, CFAP69, SPATA17, GRAMD4P3, DHODH, SCIMP, CMC2, WFDC1, ZNF562, FUT1, ABHD1, TTC7B, ANKS4B, HTN1,
GFOD2, MYO15A, ETFBKMT, MIPOL1, PTGES3L, ZNF90P3, HYKK, TAF8, GANAB, NEDD4, DMC1, PCBD2, BNIP3P37, ZNF419, EXOSC6, MARVELD2, PCDHA9, CCDC150, AAMDC, HYPK, METTL2A, ZNF527, UPF1, NIFKP4, ZNF90
